# nucleic acid metabolic process

Organism: Mus musculus
Source: Gene Ontology annotations
Aspect: biological process
Further genes annotated only to more specific terms: 4223
Evidence codes: IDA direct assay

Any cellular metabolic process involving nucleic acids.

Genes annotated directly (1):
- Dxo (decapping exoribonuclease): involved in, IDA PMID:23523372

Identifier: GO:0090304
Parent terms: is a nucleobase-containing compound metabolic process; is a macromolecule metabolic process
Child terms with annotated genes: DNA metabolic process (644); RNA metabolic process (3676); nucleic acid biosynthetic process (3560); nucleic acid catabolic process (232)
